Organism: Homo sapiens
Source: KEA3, NetworKIN library
Content: substrates predicted by NetworKIN

Predicted substrates (14):
- ANXA6 (annexin A6)
- ATF1 (activating transcription factor 1)
- CAMK1 (calcium/calmodulin dependent protein kinase I)
- CAMK2B (calcium/calmodulin dependent protein kinase II beta)
- CAMKK2 (calcium/calmodulin dependent protein kinase kinase 2)
- CREB1 (cAMP responsive element binding protein 1)
- EIF4G3 (eukaryotic translation initiation factor 4 gamma 3)
- GAPDH (glyceraldehyde-3-phosphate dehydrogenase)
- GRIA1 (glutamate ionotropic receptor AMPA type subunit 1)
- HDAC4 (histone deacetylase 4)
- MYEF2 (myelin expression factor 2)
- NOS1 (nitric oxide synthase 1)
- PRKAR2A (protein kinase cAMP-dependent type II regulatory subunit alpha)
- SYN1 (synapsin I)

Kinase: CaMKIalpha
